Disease: BH4-deficient hyperphenylalaninemia A
Species: Drosophila melanogaster
Database: Alliance of Genome Resources disease annotations
Description: A tetrahydrobiopterin (BH4)-deficient hyperphenylalaninemia that is characterized by hyperphenylalaninemia, depletion of the neurotransmitters dopamine and serotonin, and progressive cognitive and motor deficits that has material basis in autosomal recessive inheritance of mutation in the gene encoding 6-pyruvoyl-tetrahydropterin synthase (PTS) on chromosome 11q23.1.
Identifier: DOID:0090106
Synonyms: 6-pyruvoyl-tetrahydrobiopterin synthase deficiency; 6-pyruvoyl-tetrahydropterin synthase deficiency; HPABH4A; Hyperphenylalaninemia, BH4-Deficient, Type A; Hyperphenylalaninemia due to 6-pyruvoyltetrahydropterin synthase deficiency; PTS Deficiency
Parent terms: is a autosomal recessive disease; is a tetrahydrobiopterin (BH4)-deficient hyperphenylalaninemia; is a phenylketonuria
Evidence codes: IEA electronic annotation

Associated genes (1):
- pr (purple): implicated via orthology, IEA based on PTS (Hsa), Pts (Mmu)
